GO term: long-chain fatty acid biosynthetic process
Species: Macaca mulatta
Database: Gene Ontology annotations
Description: The chemical reactions and pathways resulting in the formation of a long-chain fatty acid. A long-chain fatty acid has an aliphatic tail containing 13 to 22 carbons.
Identifier: GO:0042759
Synonyms: long-chain fatty acid anabolism; long-chain fatty acid biosynthesis; long-chain fatty acid formation; long-chain fatty acid synthesis
Parent terms: is a long-chain fatty acid metabolic process; is a fatty acid biosynthetic process
Child terms with annotated genes: hepoxilin biosynthetic process (5); palmitic acid biosynthetic process (1); leukotriene A4 biosynthetic process (1); lipoxin A4 biosynthetic process (1); lipoxin B4 biosynthetic process (1)
Aspect: biological process
Evidence codes: IBA biological aspect of ancestor; IEA electronic annotation

Genes annotated directly (3):
- ACSBG1 (acyl-CoA synthetase bubblegum family member 1): involved in, IBA
- ACSBG2 (acyl-CoA synthetase bubblegum family member 2): involved in, IBA
- ASAH2 (N-acylsphingosine amidohydrolase 2): involved in, IBA

Genes annotated directly: involved in, IEA (5):
- ALOX12 (arachidonate 12-lipoxygenase, 12S type)
- ALOX15 (arachidonate 15-lipoxygenase)
- ELOVL6 (ELOVL fatty acid elongase 6)
- GSTM4 (glutathione S-transferase mu 4)
- LTC4S (leukotriene C4 synthase)

Further genes annotated to more specific terms (6):
- ALOX12B (arachidonate 12-lipoxygenase, 12R type)
- GSTP1 (glutathione S-transferase pi 1)
- ALOXE3 (arachidonate lipoxygenase 3)
- ACOT7 (acyl-CoA thioesterase 7)
- GSTM2 (glutathione S-transferase mu 2)
- ALOX5 (arachidonate 5-lipoxygenase)
